GO term: nucleotide-excision repair, DNA gap filling
Species: Arabidopsis thaliana
Database: Gene Ontology annotations
Description: Repair of the gap in the DNA helix by DNA polymerase and DNA ligase after the portion of the strand containing the lesion has been removed by pyrimidine-dimer repair enzymes.
Identifier: GO:0006297
Parent terms: is a DNA metabolic process; part of nucleotide-excision repair
Aspect: biological process
Evidence codes: IBA biological aspect of ancestor

Genes annotated directly: involved in, IBA (5):
AT5G63960, ATLIG4, POLD3, TIL1, TIL2
